# lissencephaly 9 with complex brainstem malformation

Organism: Rattus norvegicus
Source: Rat Genome Database disease ontology annotations
Evidence codes: ISO sequence orthology

A lissencephaly characterized by global developmental delay, impaired intellectual development with poor or absent speech, pachygyria, lissencephaly, and malformation of the brainstem that has material basis in heterozygous mutation in the MACF1 gene on chromosome 1p34.3.

Genes annotated directly (1):
- Macf1 (microtubule-actin crosslinking factor 1): ISO from OMIM; ISO from ClinVar PMID:24507697

Identifier: DOID:0112228
Synonyms: LIS9; lissencephaly 9; lissencephaly with brainstem hypoplasia; lissencephaly with decussation defect; posterior-predominant lissencephaly-broad flat pons and medulla-midline crossing defects syndrome; spectraplakinopathy type I
Parent terms: is a lissencephaly; is a autosomal dominant disease
